Organism: Homo sapiens
Source: CellMarker 2.0
Tissue: Blood
Condition: normal

Marker genes (2):
- CD27 (CD27 molecule): experiment (PMID 28929596)
- IgD: experiment (PMID 28929596)

Cell type: Non-switched B cell, Blood
Cell Ontology: CL:0000236
Papers: Hypogammaglobulinemia in children: a warning sign to look deeply?. APMIS : acta pathologica, microbiologica, et immunologica Scandinavica 2017 (PMID 28929596)
